Organism: Homo sapiens
Source: ChEA3 tissue library, heart
Content: genes co-expressed with the factor in samples of this tissue

Co-expressed genes (300):
ZBTB20, ZNF774, ZNF283, RP11-47I22.4, ZNF546, ZNF728, CA5A, SSTR2, PCDHGA5, ADRA1A, RP11-777B9.5, NCMAP, TMEM212, ZNF676, PCDHGB8P, RP11-9J18.1, SRGAP3, HERC1, PCDHGA8, RP11-153M7.3, RP11-709A23.2, SLC37A2, FAM221A, PCDHGA9, RP11-229P13.2,
BNIP3P28, PCDHGA6, PCDHGB3, NMNAT1, ZNF674, SNX18P1Y, VSTM4, ALDH8A1, CCSER1, ZNF483, SLC25A16, CARINH, SNX18P25, CH17-472G23.4, MEFV, DNAH3, PCDHGB1, SNX18P12, POLK, MTO1, KRT18P31, TPST2P1, SMG1P1, HYCC2, ZNF793,
SIDT1, EEF1DP3, ZBTB25, FLACC1, GLIPR1L2, TATDN1P1, RP11-315D13.1, INO80D, PCDHGB9P, CCR4, SMG1P5, BMP2KL, PGR, ARL17B, SNX18P10, PCDHGA1, IL12RB1, CAPS2, KIF6, RPSAP36, USH2A, AKAP13, CD6, RASGRF2, ZNF680,
PCDHGB2, AC010287.1, RP11-648O15.1, MTRNR2L10, MPV17L, OR7D2, DLEU1, SMIM31, CLMN, RP11-58E21.1, MYCBP2, SLC19A4P, LARP4P, AP000925.2, ABCC9, DPY19L2P2, RP11-308D16.2, OPRD1, STARD13, USP31, GVINP1, KLRD1, MESTP1, CTB-159G17.4, FRY,
PCDHB11, RP11-16E23.4, ZNF829, GOLGA8R, CSNK1A1P1, GARNL3, CDKL5, KIAA2012, GFOD1, ANKRD62, RP11-317F20.2, RP11-226E21.4, BCLAF3, HMGB1P39, HIVEP2, SMARCA2, CTD-2245F17.3, RP13-36G14.3, RP11-252A24.2, AC007256.5, YWHAQP5, OLA1P2, NPFFR1, RP3-354N19.3, ZNF780B,
C1orf167, DMD, SLC52A1, PDCD6IPP2, RGS17P1, ANO5, ADAMTS7P4, S1PR3, PCDHGA3, RP11-568K15.1, CFAP54, CPM, RPL12P20, KCNB1, LINC01347, ZNF536, ZNF26, SUMO2P8, TBC1D8B, ATP8A2P2, PCDHGA2, IDO2, CHST12, MKRN5P, AP006285.1,
AP006285.2, RP11-358D17.1, HSPE1P11, ADGRD2, CATSPERB, AC093826.1, FGD4, SFMBT2, ZNF44, KIR3DX1, PDE3A, ATP5PDP4, LONP2, NECTIN4-AS1, C6orf163, TMEM213, ASH1L, NUGGC, RP11-618N24.1, ZNF91, AC073657.1, ITGA9, RP11-241F15.3, ASB3, ARK2N,
NR3C2, NDUFB10P2, CSF2RA, RNF180, FANCC, NFIA, TMEM154, MTRNR2L1, AC131263.1, PHB1P12, ANO2, XKR9, DISC1, CIMIP5, ST18, N4BP2L2, PDE12, AC018463.4, C15orf40, BMPR1AP1, PRKG1, RP11-887P2.3, SYNJ2BP, SLC68A1, RP11-44F14.1,
VPS13D, AL354822.1, HSPE1P10, ZNF788P, RP4-701O16.5, CCL16, GUSBP9, EML1, ALPK1, AC010886.2, CRX, ABCA6, AL049794.1, PPARGC1B, EPHA3, ARMC2, DST, FILIP1, HRNR, ZNF554, KALRN, ANKRD44, ZNF717, INTS10, PKD2L2,
MCPH1, CDH19, SLC9A9, EYA4, PBOV1, TOR3A, AL691477.1, CH17-60O17.11, IGHVII-44-2D, LRRC57, GPR82, SAG, TCP11L2, CCL22, EFCAB3, AC005086.2, SMIM8, LRRC36, DDX10P1, GTF2IP11, AC004824.1, AC004824.2, SLC47A2, IQCJ, LRP4,
GINS3, MAPK9, PXMP4, GK, LY9, HSPA4L, ZNF333, HTN3, AC016712.1, ACSM3, DNM1P51, GPHN, FCRL2, ZNF493, NEDD9, ZSCAN5A, SPIB, CCL5, AC005086.3, CHL1, C8orf34, RGPD8, SMG1P3, MYOM3, MYO9A,
FTLP6, CD22, RP11-687F6.4, CFLAR, PTPDC1, ABCA10, ZNF490, AC007347.1, DNAL1, CSPG4P11, EML2, RRN3P1, IZUMO2, HNRNPA1P54, RPL23AP32, ZNF595, SCAND2P, ZNF41, IGHVII-23-1, NCKAP1L, AGO3, ZNF527, ZNF470, AC090154.1, RP11-536C10.3

Transcription factor: ZNF208 (zinc finger protein 208)
